normal diphosphoinositol-pentakisphosphate kinase activity
Schizosaccharomyces pombe, PomBase single-locus phenotype annotations

A molecular function phenotype in which the observed rate of an diphosphoinositol-pentakisphosphate kinase activity is normal (i.e. indistinguishable from wild type).

Identifier: FYPO:0005481
Synonyms: normal PP-InsP5 kinase activity
Parent terms: is a normal catalytic activity

Genes whose perturbation gives this phenotype (1):
- asp1 (inositol hexakisphosphate kinase/inositol pyrophosphate synthase): asp1-H807A (amino_acid_mutation, Not assayed or wild type, Enzyme assay data) PMID:26422458
